# medulla non-directional M6 local neuron 4

Organism: Drosophila melanogaster
Source: Alliance of Genome Resources curated wild-type expression

Non-directional local neuron that is restricted to layer 6 of the medulla. Its soma is in the dorsal region of the lateral cell body rind. This neuron arborizes in the ventral region of the M6 layer, covering around 157 columns.

Genes expressed here (1):
- VGlut (Vesicular glutamate transporter): (adult stage, in situ reporter) PMID:24782245

Identifier: FBbt:00111071
Synonyms: nondirectional M6-LN4
Parent terms: is a medulla non-directional M6 local neuron
